# alzheimer disease

Organism: Homo sapiens
Source: Enrichr library OMIM Expanded
Set type: genes associated with a disease
Resource: http://www.omim.org/downloads

Genes (103):
- ABCA7 (ATP binding cassette subfamily A member 7)
- ACE (angiotensin I converting enzyme)
- AD10 (Alzheimer disease-10)
- AD11 (Alzheimer disease-11)
- AD12 (Alzheimer disease 12)
- AD13 (Alzheimer disease-13)
- AD14 (Alzheimer disease 14)
- AD15 (Alzheimer disease-15)
- AD16 (Alzheimer disease 16)
- AD5 (Alzheimer disease 5)
- AD6 (Alzheimer disease 6)
- AD7 (Alzheimer disease 7)
- AD8 (Alzheimer disease 8)
- ADCY1 (adenylate cyclase 1)
- ADCY2 (adenylate cyclase 2)
- ADCY5 (adenylate cyclase 5)
- ADORA2A (adenosine A2a receptor)
- ADRB2 (adrenoceptor beta 2)
- AHR (aryl hydrocarbon receptor)
- AIP (AHR interacting HSP90 co-chaperone)
- AKAP13 (A-kinase anchoring protein 13)
- APBB2 (amyloid beta precursor protein binding family B member 2)
- APC (APC regulator of Wnt signaling pathway)
- APOE (apolipoprotein E)
- APP (amyloid beta precursor protein)
- ARHGEF4 (Rho guanine nucleotide exchange factor 4)
- ARNT (aryl hydrocarbon receptor nuclear translocator)
- AXIN2 (axin 2)
- BLMH (bleomycin hydrolase)
- BUB1 (BUB1 mitotic checkpoint serine/threonine kinase)
- CAV1 (caveolin 1)
- CAV3 (caveolin 3)
- CCND1 (cyclin D1)
- CDK1 (cyclin dependent kinase 1)
- CDX2 (caudal type homeobox 2)
- CEBPA (CCAAT enhancer binding protein alpha)
- CGA (glycoprotein hormones, alpha polypeptide)
- CREB1 (cAMP responsive element binding protein 1)
- CREBBP (CREB binding lysine acetyltransferase)
- CRHR1 (corticotropin releasing hormone receptor 1)
- CSNK2A1 (casein kinase 2 alpha 1)
- CSNK2A2 (casein kinase 2 alpha 2)
- CTBP1 (C-terminal binding protein 1)
- CTNNB1 (catenin beta 1)
- CXCR2 (C-X-C motif chemokine receptor 2)
- DRD1 (dopamine receptor D1)
- DRD2 (dopamine receptor D2)
- EGFR (epidermal growth factor receptor)
- EP300 (EP300 lysine acetyltransferase)
- FOS (Fos proto-oncogene, AP-1 transcription factor subunit)
- FUS (FUS DNA/RNA binding protein)
- GIPC1 (GIPC PDZ domain containing family member 1)
- GNAI2 (G protein subunit alpha i2)
- GNAQ (G protein subunit alpha q)
- GNAS (GNAS complex locus)
- GTF2B (general transcription factor IIB)
- HDAC2 (histone deacetylase 2)
- HFE (homeostatic iron regulator)
- HMGA2 (high mobility group AT-hook 2)
- HNF1A (HNF1 homeobox A)
- HNF1B (HNF1 homeobox B)
- HNF4A (hepatocyte nuclear factor 4 alpha)
- HSP90AA1 (heat shock protein 90 alpha family class A member 1)
- IGF1R (insulin like growth factor 1 receptor)
- IQGAP1 (IQ motif containing GTPase activating protein 1)
- JAK1 (Janus kinase 1)
- JAK2 (Janus kinase 2)
- KPNA2 (karyopherin subunit alpha 2)
- LHB (luteinizing hormone subunit beta)
- LHCGR (luteinizing hormone/choriogonadotropin receptor)
- MEN1 (menin 1)
- MPO (myeloperoxidase)
- NCOR2 (nuclear receptor corepressor 2)
- NFKB1 (nuclear factor kappa B subunit 1)
- NHERF1 (NHERF family PDZ scaffold protein 1)
- NOS3 (nitric oxide synthase 3)
- NR2F1 (nuclear receptor subfamily 2 group F member 1)
- OPRD1 (opioid receptor delta 1)
- PAXIP1 (PAX interacting protein 1)
- PIK3R1 (phosphoinositide-3-kinase regulatory subunit 1)
- PLAG1 (PLAG1 zinc finger)
- PLAU (plasminogen activator, urokinase)
- POU2F1 (POU class 2 homeobox 1)
- PPARA (peroxisome proliferator activated receptor alpha)
- PPP2CA (protein phosphatase 2 catalytic subunit alpha)
- PRKACA (protein kinase cAMP-activated catalytic subunit alpha)
- PSEN1 (presenilin 1)
- PSEN2 (presenilin 2)
- PTGIR (prostaglandin I2 receptor)
- PTK2 (protein tyrosine kinase 2)
- PTPN13 (protein tyrosine phosphatase non-receptor type 13)
- PTPRK (protein tyrosine phosphatase receptor type K)
- PTPRU (protein tyrosine phosphatase receptor type U)
- RELA (RELA proto-oncogene, NF-kB subunit)
- RGS18 (regulator of G protein signaling 18)
- SMAD1 (SMAD family member 1)
- SORL1 (sortilin related receptor 1)
- STAT3 (signal transducer and activator of transcription 3)
- TFAP2A (transcription factor AP-2 alpha)
- THRA (thyroid hormone receptor alpha)
- TSHB (thyroid stimulating hormone subunit beta)
- TSHR (thyroid stimulating hormone receptor)
- VIPR1 (vasoactive intestinal peptide receptor 1)
